Relations of Homo sapiens HMGXB3 in curated interaction databases, through Pathway Commons

HMGXB3 interacts with ANXA7 (IntAct/BioGRID) [PMID 21900206]; APBB1 (IntAct) [PMID 24284412]; CDK4 (IntAct/BioGRID) [PMID 21900206]; CDKN1A (IntAct/BioGRID) [PMID 21900206]; DISC1 (IntAct) [PMID 31413325]; PFDN1 (IntAct/BioGRID) [PMID 21900206]; PFDN6 (BIND) [PMID 16007221]; RUNX1 (BIND) [PMID 16007221]; SMN1 (IntAct/BioGRID) [PMID 21900206]; SMN2 (IntAct/BioGRID) [PMID 21900206]; TK1 (IntAct/BioGRID) [PMID 21900206]; TOP3B (BioGRID) [PMID 35748872].